Organism: Mus musculus
Source: miEAA, miRPathDB GO Biological process mature

microRNAs (2):
- mmu-miR-664-3p
- mmu-miR-503-5p

microRNA set: regulation of cell fate specification
